Organism: Candidozyma auris
Source: Gene Ontology annotations
Aspect: molecular function
Evidence codes: IEA electronic annotation

Genes annotated directly (1):
- CJI97_004351: enables, IEA

GO term: AMP deaminase activity
Catalysis of the reaction: AMP + H2O = IMP + NH4+.
Identifier: GO:0003876
Synonyms: adenylate deaminase reaction
Parent terms: is a adenosine-phosphate deaminase activity
